# Hypospadias

Organism: Homo sapiens
Source: Harmonizome dataset DISEASES Text-mining Gene-Disease Association Evidence Scores 2025
Set type: disease
Association: gene-disease associations from automated text-mining of biomedical literature
Measurement: association by text-mining

A physical disorder characterized by an abnormally placed urethral opening on the underside of the penis or on the perineum. (Human Disease Ontology, DOID_10892)

Genes (465):
SRD5A2 MAMLD1 INSL3 NR5A1 SRY HSD17B3 DGKK AMH AR CYP11A1 HSD3B2 CYP17A1 WT1 HSD3B1 NR0B1 DMRT1 HOXA13 SOX9 RXFP2 LHCGR STAR DHH DHRS11 SHH AMHR2
CYP21A2 ESR2 ESR1 ZFPM2 WNT4 MAP3K1 CHD7 GNRH1 FGFR2 BNC2 SOX3 ATF3 SHBG BMP7 POMC SRD5A1 ANOS1 CYP19A1 HOXA4 PROKR2 GATA4 SCGB2B2 HOXD13 GLI3 HOXB6
FGF8 BMP4 HES3 WTIP FKBP4 MID1 ZNF181 AKR1C4 DHCR7 FGF10 ZNF30 CYP1A1 ZNF302 RSPO1 EMX2 SPECC1L GNRHR ZNF599 TSPY1 SALL1 EFNB2 CBX2 FOXL2 EYA1 SHOX
CYP11B1 ZFY HSD17B1 SAMD9 SOX8 GLI2 ZEB2 PRL PRPH2 AKR1C3 KISS1R INS AKR1C2 MYRF FGF9 AHR SMAD9 NR2F2 CYB5A MAFB EVC DMRT2 DAZ1 WNT5A VAMP7
DHX37 SPRY4 FGFR1 CTNNB1 KISS1 STARD3 CDKN1C FSHB FRAS1 NIPBL EVC2 AFP MSX1 IGF1 DAZL HOXA10 TSPYL1 FSHR MAP2K5-DT DLX5 REN GPER1 MID2 FOXF1 PROK2
KCTD13 PAX2 FREM2 TRIM17 IRX6 PITX2 DLX6 HS6ST1 QTMAN WNT9B UBA2 PROP1 POR MC2R KITLG MTM1 SPATA31A6 SIX1 GSTM1 HAAO IRF6 TGFB1 SALL4 LHX9 STRA8
ZIC2 IRX5 BMP15 MAML3 CYP11B2 ATRX ATF7IP PGR SPATA31A3 TBX6 EPHB2 PAX6 UPK3A PRDM14 EFNB1 TACR3 IRX1 ZNF597 KIT NSMF FLNA LETM1 TAC3 CCN1 FOXC1
TMEM70 SOHLH1 ALB TEX11 ZNF541 IGF2 MAML2 BBOX1 ZMYND15 MYBPH FGF17 DGKD MAML1 SEMA3A ADAT3 FGFR3 NELFA PTCH1 BPY2C BPY2B TEX14 ARNT2 CYP1B1 GLI1 SOX2
IHH GDNF HOXA11 CYP26B1 MTMR1 LHX4 FGF7 EPHA1 PITX1 SOX10 WNT7A HESX1 FGF3 DDX4 MSX2 BPY2 FLRT3 EGF MYO1D PRKX ARHGAP15 THOC6 FGF4 NAA60 POU5F1
SLC25A25 STARD8 SALL3 HNRNPUL1 GOLGA8T RFX6 STAG3 GAPDH CACNA1E MESP2 ZNF182 MAP3K4 TRIM8 EPHB3 ATP9B ESRRG FNDC8 MAF ZNF212 SNRPN SNAP29 FMR1 MECP2 IGFBP3 SULT2A1
SCARB1 SRD5A3 DHX34 LHX1 BAK1 CRKL ALG12 DNMT3L SYNGR4 CUL7 KANK1 HSD17B6 DMRT3 BMPR1A PXDN FGF20 HSD11B2 TP63 STS FGF22 HSD17B2 PXDNL TP53 KMT2D IGFBP2
MTHFR ANKRD11 ZNF526 CCDC8 ZIC3 NPAS1 CCN2 NSD2 ESX1 SMO OTX2 DDX3Y GRAP FGF18 NEDD4L FGD1 RIPK4 CDH1 NSD1 FGF16 FGF6 SEMA5A KRABD4 EHMT1 OTX1
GJA1 TMEM11 PPP2R3C RBM4B FDXR FGF5 HNF1B ACTB SDR42E1 DGKH PDE11A PRM1 HSD17B7 DNMT3A WNT9A TBX1 CNTNAP3 DAZ3 ZNF629 ZNF501 ZFX ZNF44 ZNF763 ZNF436 TBX4
SYCP3 CFTR CYP3A4 FKBP5 RPS19 GPC3 ZNF569 MEST LHFPL5 DND1 TFAP2C PTPN11 PIGG PPP2CA ADGRG2 CYB5B DGKQ GFRA1 TBX5 SMCO1 CTNND2 ZNF674 DNAH1 FBXL4 OBSL1
GDF3 LAMA5 NR1I2 COL9A3 ZNF41 SMARCA2 MAGEA4 H3-5 KLK3 KIF6 PPARA PIWIL1 DAZ2 LHX3 USP9Y OXT CYP3A7 SIX3 FDX1 ZBTB18 SPRY1 OTUD5 H3-3B MEIS3 GMCL1
MSH4 H3-4 CUL4B H3C13 ALPP CDY1 TBL1X NCOA1 KIF7 GALNT11 RFPL3 DYNC2H1 H3C12 CREBBP PCNA JUN CCDC169-SOHLH2 HNRNPU RAD21L1 PPARG WDR73 SIX2 TCF21 SOX17 WNT10A
ZNF699 SOHLH2 ZNF721 NANOG FN1 TEX15 CYP1A2 AKT1 ETFDH BMP2 DNMT1 TERT ZC4H2 MAZ RET GRID1 IL17RD MBD5 MEIOB GDF9 PCNT STK36 GLB1L SMC1A RPS4Y2
TGFBR3 PIWIL4 WDR87 SULT1E1 LEF1 PPIG WIF1 MID1IP1 C1orf56 RNFT1 B3GLCT ELN STRA6 FOXA1 CFAP53 KAT6B FGF2 NCOA2 MAN2B2 KDM5D FOXP1 INHA GATA1 SGPL1 KIF12
MNX1 SYCE1 ACVR1 PHF5A MCM4 LARP7 HHAT FSCN3 GSC HOXA3 COL4A1 SUB1 HOXA2 PMF1 COL2A1
